GOBP_DENTATE_GYRUS_DEVELOPMENT
Homo sapiens, MSigDB 2026.2.Hs, GO biological process

dentate gyrus development

Exact source: GO:0021542

Members (10):
- BLOC1S6 (biogenesis of lysosomal organelles complex 1 subunit 6)
- TMEM108 (transmembrane protein 108)
- PROX1 (prospero homeobox 1)
- NEUROD1 (neuronal differentiation 1)
- MDK (midkine)
- FXR1 (FMR1 autosomal homolog 1)
- PTEN (phosphatase and tensin homolog)
- CDK6 (cyclin dependent kinase 6)
- TUBA1A (tubulin alpha 1a)
- FXR2 (FMR1 autosomal homolog 2)
